LINC02557
Homo sapiens, Enrichr library lncHUB lncRNA Co-Expression

Set type: genes whose expression correlates most with the named gene across public RNA-seq samples
Resource: https://amp.pharm.mssm.edu/lnchub/

Genes (100):
- MEGF10 (multiple EGF like domains 10)
- TGIF2LY (TGFB induced factor homeobox 2 like Y-linked)
- MIA (MIA SH3 domain containing)
- SLC35B4 (solute carrier family 35 member B4)
- ID3 (inhibitor of DNA binding 3)
- SOX5 (SRY-box transcription factor 5)
- SFRP1 (secreted frizzled related protein 1)
- LAMA4 (laminin subunit alpha 4)
- SOX10 (SRY-box transcription factor 10)
- OR52E2 (olfactory receptor family 52 subfamily E member 2)
- PPP4R3C (protein phosphatase 4 regulatory subunit 3C)
- MEOX2 (mesenchyme homeobox 2)
- MIA-RAB4B (MIA-RAB4B readthrough (NMD candidate))
- MAGEB16 (MAGE family member B16)
- OR6C70 (olfactory receptor family 6 subfamily C member 70)
- NFATC2 (nuclear factor of activated T cells 2)
- CCDC102B (coiled-coil domain containing 102B)
- RBFOX2 (RNA binding fox-1 homolog 2)
- SYNM (synemin)
- TBX22 (T-box transcription factor 22)
- CDH19 (cadherin 19)
- AKAP6 (A-kinase anchoring protein 6)
- MAGEC2 (MAGE family member C2)
- SPRY4 (sprouty RTK signaling antagonist 4)
- TGIF2LX (TGFB induced factor homeobox 2 like X-linked)
- SPRY2 (sprouty RTK signaling antagonist 2)
- SSX2B (SSX family member 2B)
- PCMTD2 (protein-L-isoaspartate (D-aspartate) O-methyltransferase domain containing 2)
- ART3 (ADP-ribosyltransferase 3 (inactive))
- ARHGEF40 (Rho guanine nucleotide exchange factor 40)
- NDST3 (N-deacetylase and N-sulfotransferase 3)
- OTOR (otoraplin)
- MAGEA2 (MAGE family member A2)
- RHOJ (ras homolog family member J)
- FREM1 (FRAS1 related extracellular matrix 1)
- HNRNPA1L3 (heterogeneous nuclear ribonucleoprotein A1 like 3)
- FAM47B (family with sequence similarity 47 member B)
- PCOLCE (procollagen C-endopeptidase enhancer)
- PRR3 (proline rich 3)
- TCF24 (transcription factor 24)
- EXTL2 (exostosin like glycosyltransferase 2)
- SAGE1 (sarcoma antigen 1)
- ANKH (ANKH inorganic pyrophosphate transport regulator)
- SPOCK3 (SPARC (osteonectin), cwcv and kazal like domains proteoglycan 3)
- HOXD13 (homeobox D13)
- DEFB124 (defensin beta 124)
- REM1 (RRAD and GEM like GTPase 1)
- CENPVL3 (centromere protein V like 3)
- VCX3B (variable charge X-linked 3B)
- OR8K3 (olfactory receptor family 8 subfamily K member 3 (gene/pseudogene))
- MAGEL2 (MAGE family member L2)
- SH3TC2 (SH3 domain and tetratricopeptide repeats 2)
- ZCCHC3 (zinc finger CCHC-type containing 3)
- MRGPRX3 (MAS related GPR family member X3)
- COL11A2 (collagen type XI alpha 2 chain)
- EFR3B (EFR3 homolog B)
- KCTD15 (potassium channel tetramerization domain containing 15)
- FOXD3 (forkhead box D3)
- VCX3A (variable charge X-linked 3A)
- SNED1 (sushi, nidogen and EGF like domains 1)
- VASH1 (vasohibin 1)
- GZMM (granzyme M)
- TEX13C (TEX13 family member C)
- ARAP3 (ArfGAP with RhoGAP domain, ankyrin repeat and PH domain 3)
- IRGQ (immunity related GTPase Q)
- SSX2 (SSX family member 2)
- PRAME (PRAME nuclear receptor transcriptional regulator)
- IL13RA2 (interleukin 13 receptor subunit alpha 2)
- MAGEA10 (MAGE family member A10)
- VCX (variable charge X-linked)
- CSGALNACT1 (chondroitin sulfate N-acetylgalactosaminyltransferase 1)
- TNFRSF19 (TNF receptor superfamily member 19)
- MLLT1 (MLLT1 super elongation complex subunit)
- NUDT10 (nudix hydrolase 10)
- CNPY4 (canopy FGF signaling regulator 4)
- TRO (trophinin)
- ABCA8 (ATP binding cassette subfamily A member 8)
- ABCA10 (ATP binding cassette subfamily A member 10)
- EDN3 (endothelin 3)
- PCDHB6 (protocadherin beta 6)
- KIF7 (kinesin family member 7)
- FAM133A (family with sequence similarity 133 member A)
- ZNF22 (zinc finger protein 22)
- CDH12 (cadherin 12)
- ARL10 (ARF like GTPase 10)
- SORCS1 (sortilin related VPS10 domain containing receptor 1)
- GNG2 (G protein subunit gamma 2)
- MAGEC1 (MAGE family member C1)
- PLCG1 (phospholipase C gamma 1)
- ZKSCAN8 (zinc finger with KRAB and SCAN domains 8)
- HMCN1 (hemicentin 1)
- GNAS (GNAS complex locus)
- MC5R (melanocortin 5 receptor)
- SMARCAD1 (SNF2 related chromatin remodeling ATPase with DExD box 1)
- PGAP1 (post-GPI attachment to proteins inositol deacylase 1)
- RELN (reelin)
- ERF (ETS2 repressor factor)
- EMILIN1 (elastin microfibril interfacer 1)
- OR5I1 (olfactory receptor family 5 subfamily I member 1)
- PLD5 (phospholipase D family member 5)
